Organism: Homo sapiens
Source: ChEA3 tissue library, fibroblast
Content: genes co-expressed with the factor in samples of this tissue

Co-expressed genes (300):
REPS2, HOXC12, STUM, TSPAN7, C11orf96, FOSB, RASD1, ZFHX3, BMP8B, GUCY1A1, ZIC5, LEF1, TGFB3, IRF8, OR2I1, CXXC4, MMP13, NR4A3, ATF3, UBD, CSRNP1, PNRC1, HTRA3, GSG1L, FMO1,
POU3F3, KIAA1217, XIRP1, BARX1, TEX101, OLFML2B, PER1, PKNOX2, COL10A1, TNFSF11, TSPAN11, RNF144A, SERPING1, CXCL13, ZFP36, PDZRN4, NR4A1, SP8, LST1, BHLHE40, GEM, COL6A5, CHST15, SLAMF8, JUN,
TDO2, SPON1, MMP11, LDLRAD4, JUNB, EGFL6, NKD2, FMOD, LCP2, PDPN, DLL1, TNN, FNDC1, KDM6B, HSPA7, EGR1, MMP7, NOD2, PTPRE, TNFAIP3, NFATC2, GGT5, DISP2, HCK, C2,
ASPN, PLCL1, HSPA6, UBE2QL1, CX3CL1, SYNDIG1, SPARCL1, PI15, GSC, CYP7B1, LGI2, TNFSF10, CD74, DTX1, MAFB, RP11-777B9.5, IGLV3-25, CILP, XXBAC-BPG181B23.6, CCN4, ENPEP, IGHV4-34, IGHV1-3, C1QTNF6, SELP,
CEBPD, C4A, EGR2, TREM1, HAS1, RGS1, TRBV6-9, GBP5, RARRES1, CPXM1, CEBPB, BMP8A, SKOR2, ADAMTS4, AEBP1, TYMP, NKX3-2, FZD10, PTGDR, KRTAP21-4P, HSPA1A, GARIN4, AC233755.1, LHX8, PLEKHG1,
EPSTI1, COL6A6, SOCS3, TAMALIN, PFKFB3, HLA-V, HLA-DRB4, TSKU, CCR1, GUCY1B1, CH17-224D4.2, RARRES2, AC006445.1, MAP3K8, IGKV1-16, CASKP1, GOLM1, CXCL9, SASH3, FOS, JUND, SNX10, RP11-57B24.2, IGHV5-51, RP11-629O1.3,
CDH23, AC010184.1, CH507-42P11.8, DUSP1, C4B_2, NFKBIA, UNC5C, FGD5, PRM2, PLXDC1, APOD, CDR1, SDK1, KLF9, HLA-F, RP11-578F21.4, COX6CP17, GBP2, SP6, OR1D4, RP11-51L5.4, IGKV1-33, LGALS9, IGLV1-62, AC096553.5,
VCAM1, DNAJB1, IGLV2-11, C3, RP11-307N16.6, IGLV1-44, SERPINF1, F5, IGKV1-12, HEY2, HLA-DRB5, EPYC, BHLHE22, IRAK3, IGHV1-69-2, PTGFRN, GAS7, TRIB1, SLED1, MXRA5Y, CCL19, MFAP2, FOXO1, CD300E, TPBGL,
CHRDL2, LONRF3, APCDD1, NT5C1A, ISM1, OR5BE1P, AC144838.2, SFRP4, SIGLEC20P, AC006499.5, PLEK, PIM1, COL3A1, BHLHE41, ANTXR1, CXCL2, RP11-154D9.1, AKAP13, C4B, ACNATP, ROR2, RP11-44N21.2, TTLL5, NR4A2, NCF4,
MMP9, MRC1, AFAP1L2, DNAJA4, ARC, PRDM1, RP11-407P15.2, OR51D1, VN1R38P, KIF26B, THBS4, HIVEP3, C1QC, SPRY1, CCL18, TMEM95, CYS1, LL22NC03-30E12.13, RP11-744J10.2, PLXDC2, FOXB2, RP4-666O22.3, EGLN3, CYSLTR2, CHI3L2,
IGLV3-1, SPATA20P1, MYF5, RUNX2, TNFRSF6B, RPS27AP14, STAT3, CTSO, IGLV8-61, FCGR3A, BOD1P2, SALL4P5, SFRP2, BTG2, PMEPA1, TAS2R38, PCDH19, SH3PXD2B, RP11-9M16.3, LARP1P1, SUSD6, RORA, F13A1, XXBAC-BPG116M5.17, AL031601.5,
RNF19B, IGHV3-22, NFATC1, RP11-43P8.2, FMO2, ENPP7P9, TRIM51, CRISPLD2, CIMAP1B, ENTPD1, HEYL, GLIS3, SH2D2A, ECM2, RP11-47G11.2, ADAMTS9, OR5M10, ZSWIM4, MXRA5, RP11-505O17.1, SAPCD2P1, ANGPTL2, C1S, CTB-179I1.3, LY86

Transcription factor: EGR3 (early growth response 3)
